Gene list: LINC01728
Species: Homo sapiens
Database: Enrichr library lncHUB lncRNA Co-Expression
Set type: genes whose expression correlates most with the named gene across public RNA-seq samples
Resource: https://amp.pharm.mssm.edu/lnchub/

Genes (100):
CYP3A4, CCDC196, MRPL46, ADCY10, PECR, RGSL1, UGT1A5, UGT1A10, C4BPB, NADK2, CTNNBL1, RDH5, GALR3, TECTB, HORMAD2, TNFRSF9, CYP4A22, HGD, ASPDH, SLC22A4, SMIM2, SLC27A5, APOA2, RDH16, PAGE4,
PREB, UGT1A4, APOA5, TEDDM1, AGMO, ABCB4, HSPB9, APOC1, C16orf95, APOC4, ADH1C, CPB2, RHBG, NUDT6, ALDH1L1, AQP9, HSD11B1, HJV, CA5A, UPB1, PPP1R3G, PON1, DCXR, AOX1, SLCO1B3,
ZNF648, MTHFD1, SELENOO, ABHD1, FAM8A1, FUOM, UGT1A1, CCL16, DLEC1, BANF2, ADH6, CYP3A43, ZNF511-PRAP1, RTP3, ADI1, GAMT, CYP8B1, CES5A, TST, AADAC, MLXIPL, SLC17A2, HLF, CLDN14, CFHR5,
CGREF1, HACL1, LECT2, ATOX1, SEC14L2, SLC16A11, C8A, TERB2, CCDC152, CYP2E1, CYP2C8, EBPL, HEPN1, TCP10L, PROC, UGT1A3, POLN, ANG, UGT1A8, GRHPR, GLUL, SERPINC1, HPD, PRAP1, HCN3
